columnar/cuboidal epithelial cell maturation
Rattus norvegicus, Gene Ontology annotations

The developmental process, independent of morphogenetic (shape) change, that is required for a columna/cuboidal epithelial cell to attain its fully functional state. A columnar/cuboidal epithelial cell is a cell usually found in a two dimensional sheet with a free surface. Columnar/cuboidal epithelial cells take on the shape of a column or cube.

Identifier: GO:0002069
Parent terms: is a epithelial cell maturation; part of columnar/cuboidal epithelial cell development
Child terms with annotated genes: glandular epithelial cell maturation (1); intestinal epithelial cell maturation (6)
Aspect: biological process
Evidence codes: ISO sequence orthology

Genes annotated directly (1):
- Tgfb1 (transforming growth factor, beta 1): acts upstream of or within, ISO

Further genes annotated to more specific terms (7):
Cdkn1a, Gpat4, Hif1a, Hoxa5, Si, Tmigd1, Tyms
